Urocitellus richardsonii: curated Gene Ontology annotations
Source: UniProt-GOA
Evidence codes: ISS sequence or structural similarity

mitochondrial inner membrane (cellular component, GO:0005743)
- MT-CYB (Cytochrome b): located in, ISS
